Disease: non-syndromic X-linked intellectual disability 72
Species: Danio rerio
Database: Alliance of Genome Resources disease annotations
Description: A non-syndromic X-linked intellectual disability that has material basis in hemizygous mutation in the RAB39B gene on chromosome Xq28.
Identifier: DOID:0112059
Synonyms: INTELLECTUAL DISABILITY, X-LINKED 72; MRX72; XLID72; X-linked intellectual developmental disorder 72; X-linked mental retardation 72
Parent terms: is a non-syndromic X-linked intellectual disability; is a X-linked recessive disease
Evidence codes: IEA electronic annotation

Associated genes (2):
- rab39ba (RAB39B, member RAS oncogene family a): implicated via orthology, IEA based on RAB39B (Hsa), Rab39b (Mmu)
- rab39bb (RAB39B, member RAS oncogene family b): implicated via orthology, IEA based on RAB39B (Hsa), Rab39b (Mmu)
